wt ko far,0.01
Homo sapiens, Enrichr library Enrichr Users Contributed Lists 2020

Set type: gene lists contributed by users
Resource: https://maayanlab.cloud/Enrichr

Genes (1060):
SMARCC2, UBE2J2, RAD54L, RPL37AP8, UQCRH, SLC25A12, ITGA3, SMC4, PHF6, RINT1, NREP, ANAPC10, MAPK8IP3, ALCAM, SAP130, IL15, RAB11A, OTUB1, TCAF1, RBM38, DDX20, ZFP36L2, TMEM43, RCC1, PLTP,
SLC15A3, SUGP1, CENPU, GIT2, CPSF3, PABPC1, RAB18, DOC2A, ALG1, POLR2J, DGCR6L, MCM8, PAF1, SPOPL, MICAL2, CCDC122, WDR31, SRSF5, BLOC1S4, MBNL3, ENSA, PLA2G15, ARPC1B, NUDT10, COX7C,
CFL1, NIT1, SARAF, NDUFA3, PRPF19, ODF2L, DCP2, AP1S2, CALM2, GADD45GIP1, SYN3, SEC61G, MPC1, HSF2, PGM2L1, CENPL, ANKRD61, BAG5, IDS, ZDHHC2, SRP14, COX20, DCLK1, MRPL39, EIF4A2,
MYBL1, SSR4, KRAS, CAPN2, TMA16, KCMF1, ERGIC1, EIF4E, RBM14-RBM4, TMED7-TICAM2, MAN2A2, MED28, TMED7, FKBP1C, GTF2B, HNRNPH3, DECR2, HNRNPA1L3, JUP, SNRPD1, SUZ12, IGF1R, ADAT2, ATF4, PA2G4,
ATAD3C, CCNI, PQBP1, DBN1, APLP1, IKBKE, NAA30, CENPP, PURB, CSTF2T, ANO1, SLC38A6, BPGM, LYAR, PDAP1, GLB1, MYZAP, GNB1, CHM, MAP3K15, NUP214, NISCH, CDK11A, LGALS9C, WDR82,
CDC73, IMPDH2, CKS2, SLC25A13, N4BP1, RPLP0, PSMA1, SCAI, DVL3, OSTC, SULF2, DONSON, PRMT2, ACSL4, PLCB3, TLE2, PUS7, FKBP10, LSM10, MAVS, MAGOH, RPGRIP1, INTS8, CSGALNACT2, HNRNPA0,
MUC5B, DDT, TSPAN6, STX2, EXOSC4, CBR3, EWSR1, CIZ1, COPRS, RAB2A, BTF3L4, GOT2, PSMB5, RPS5, OAT, DCAF17, TMEM259, CDKL2, RHBDF2, MRTO4, MARCKSL1, SNRPD3, C1GALT1, GRB2, ARPC3,
RPLP1, PTPN4, PSMD14, TNRC6C, HYPK, BAZ2A, TPGS1, EIF3I, HMGB1, EI24, ATP2C1, CDC42EP1, ACTN1, NR1D2, SP140L, ALDOA, NDUFB9, PPP3CB, HEATR5B, CFDP1, ZRANB2, ARL3, CAPNS1, ARMC1, KIF3A,
WDR89, EPS15L1, LGALS9B, ANKRD13C, HNRNPA1, COLGALT1, ARFGEF1, RB1, DHRS13, DYNLRB1, TMEM205, DDX24, TC2N, CDK11B, ANXA5, RPL27A, STX12, CRIP2, PSMB4, RAB3GAP1, SF3B5, SYS1, NDUFB2, MYRF, ZFPL1,
MRPS17, TMBIM1, DR1, COMMD8, RPS13, NDUFA5, SLC25A20, FMR1, PPL, RNASEH2B, SACM1L, RNASEH2A, RPLP0P6, VDAC2, PTPRJ, PTPRF, METTL9, FNIP1, G2E3, EMP2, CRK, DRC4, EMD, GABARAP, SPSB2,
PRRX1, HDHD2, KDM2A, YTHDF3, SH3BP5L, SEMA4C, PNPLA2, SYVN1, YME1L1, AMOTL2, EBP, PABPC3, ALDH2, NXT2, ERBB3, LRP5, MAPRE1, NKAIN1, RRP7BP, ASTE1, MTURN, KRTCAP2, MEGF9, UBE2I, MTF2,
DARS2, GNG5, MPC2, UFM1, NBEAL2, CENPI, ARHGAP1, CENPQ, UQCRB, NDUFV1, HELLS, WASL, NUDT4, DIABLO, CAP1, ATAD3A, UBTF, TRIM23, RPSA2, SMIM14, PPP3R1, EIF3H, PFDN1, COPZ1, PANK3,
HSP90AB1, TSPYL2, NOMO3, WDR13, AGO1, PXMP4, TIMM17B, CREBBP, CNOT6L, DNAJC10, SYNGR2, USP4, ACTR6, PTP4A1, SCFD2, NUDT5, EIF2B3, ENPP4, CDC50A, SERP1, EIF4A3, TAF15, PTPRE, PLK2, NOC2L,
ARID2, ANKRD52, YTHDC2, PPP1R2P1, ARPC4, BTG2, POLD2, UNC13A, NCOR1, MYBBP1A, SYMPK, EIF3E, EP300, POLR3GL, CDKN2B, SLC35A4, NETO2, PPP1CB, IFITM3, TAPT1, DDX1, MCM5, MAN2B2, ATAT1, NAA11,
STK25, UBE2G1, NUCKS1, AKAP8L, INTS9, EPHB6, TACSTD2, CCDC134, FMO1, WDR83, IQGAP1, NDUFB4, DXO, RRP8, AASDHPPT, CHML, CBFB, RPL18A, FBXO5, HSPB1, ATP6V0C, EIF5A2, PDRG1, FAM8A1, PIK3C2A,
TMEM33, EEF2, EHMT2, PPM1M, GCOM1, CCNA2, HOOK3, GTF3C6, OSGIN1, PIGU, CHUK, KXD1, KAT6A, ABCA2, LOXL4, ALAS1, MRPS18B, AAAS, CDK5, PARP8, ATN1, HMGN1, MANF, REEP5, SERINC4,
OSBPL9, LPAR4, MAN1B1, TMEM263, CNOT2, SEH1L, RAP1A, HAT1, CORO2B, ECT2, IFITM2, UBAP2L, PDIA6, ARF6, ALKBH1, TM6SF1, TLN1, EXOC5, NOP56, FKBP1A, RPS20, BEND3, CLIC5, BSG, ZNHIT3,
RPS25, PHIP, THG1L, TMPO, SLC6A9, SNRPF, RHBDD1, B3GAT3, SLBP, DHX9, WFDC1, NR1H2, NMT1, PHF13, IAH1, ATF5, NDUFA1, R3HDM1, PGD, SRSF2, TTLL3, SPC25, ACY1, NRXN2, NOTCH2,
PLXNA1, TMEM184B, AGPS, COXFA4, LRCH2, CALR, SIL1, POLR2M, STON2, CFL2, ECE1, SCRN2, CDCA4, TRPM7, MRPL52, SMC1A, DBI, YWHAQ, SLC25A4, ARID1B, SRF, S100A11, GCHFR, PIK3R2, COX11,
STX8, COX15, THOC5, SACK1D, PRR13, TMEM88, MAT2B, CDK5RAP3, DZIP3, CMTM6, DPAGT1, COX7B, ERI1, NOP14, SERINC5, RNF41, MRPS2, PFDN2, DAGLB, PEX6, TBC1D15, RHOBTB3, UBXN8, PNRC2, TOP2A,
LARP4, ALDH18A1, IREB2, ACTN4, HUS1, EYA3, DCK, HAGHL, RPL23, TXNDC15, CMAS, OGFR, ANXA7, MXD3, FTH1, CDKN2A, SRP72, CAV2, EHMT1, PSMB2, PRR11, NGRN, PRKCG, LIN7C, CYC1,
KPNA2, PPP1R2B, DPM3, DAD1, FLOT2, NBEAL1, ARHGAP5, DCTPP1, DKC1, YOD1, FOXD1, FAT1, HYOU1, TXNDC17, CYB5R3, HARS2, ACO1, MRPS24, NCAPG, EID1, UBE2D3, LTN1, RPS17, LGALSL, ISOC1,
LRRC75B, PCGF2, TTI2, FKBPL, FHOD1, EEF1A1, TOMM22, LAMTOR3, SDF2, GTF3A, ARRB1, SKA1, RNF215, MRPL45, SARNP, GOLPH3L, DYNLT3, COMTD1, RBM14, RENBP, POLR2J3, SNAPC3, ACBD4, AZI2, FAM180A,
SNX4, PSMA5, EMC2, PSMC6, MAP2K7, NAF1, IFT46, HNRNPA1L2, PLXNB2, DNPH1, DNAAF2, PCED1A, ARHGEF5, PSMC2, TRAPPC4, SP140, PPP4R2, TSPAN13, PSMC1, LGALS1, NDUFAF2, CREBZF, CHRNB1, PES1, BCKDK,
BANF1, RP9, EOGT, FUS, NDUFB11, TKT, DET1, SIRT2, TIGD3, EIF3CL, PPP1R35, MSLN, UQCRC1, DUSP10, CCDC126, TFRC, NACC1, EZH1, IVNS1ABP, TUBGCP3, EIF3C, AHCY, FAU, UQCC3, MRPL21,
ATAD3B, ENO1, UFC1, PIGT, FAM32A, ZBTB41, HMGN5, FCHO2, MED16, BRAF, AOX1, COL4A5, SUMF1, HCCS, SNRNP70, MYDGF, CCDC124, ACYP2, UBALD1, THOC1, GJA1, BOLA2B, MED12, ITPR3, SHPRH,
USP19, VHL, FUNDC2, GNG5B, RBM10, IFT70A, SLC35A1, MICOS10-NBL1, CHMP2B, ATP6AP2, SNRPC, JTB, TOB2, NUDT11, HK1, GBF1, XIAP, LAMTOR4, DLC1, SLC24A5, PPP1R2, CCND1, PCYT2, MYADM, OGT,
PAIP2, ADGRG1, ZBTB12, TOP3B, SURF1, GTF2H4, USP15, MOB1A, CCDC117, POLR2L, PPM1G, NDUFB3, CFAP43, IFI30, HMCES, ATG5, DOCK5, TRPV4, EPM2AIP1, UBL5, VIM, LAS1L, ARPC2, TECRL, GYS1,
LSM5, LGALS9, EEF1A1P5, KCNAB2, PYGO2, TRIM59, PPIL2, KIF11, UQCRHL, CYB5R1, APLP2, RLIM, MINK1, PSENEN, LENG9, GET4, HOOK1, GMNN, PDLIM2, ABCA5, LAMB1, EMP3, NAA50, NOMO2, ABCA9,
S100A1, VGLL2, MTCL1, PARP3, TNFAIP1, STAT5B, RPL32, TGM2, TMEM107, RPL21, TMEM63B, ALG10, ALG5, PTBP3, TMEM131, NRG1, HDAC1, POLR2E, CD151, SLC22A23, ZC3H18, MTPN, PFKL, U2AF1, TOMM6,
ING4, RPS6KA6, TSPAN12, NOMO1, GNE, RNMT, FBXO30, RAB8A, B2M, CNBD2, MTERF3, ALG10B, CPNE2, BPTF, TFE3, TMEM132A, STK17B, RAP2C, ANP32B, STRADA, DUSP6, CDKN1B, SLC29A1, VEGFA, SART1,
ATP11C, HSD17B4, PTPRS, MMS22L, LBR, FGD4, XPO1, POLR2J2, GGACT, RPSA, SH3BGRL, NEO1, MIER1, TMPPE, PIM3, UBE3A, CNOT7, KEAP1, SRI, OS9, SEC23B, XPNPEP1, AARSD1, PRSS23, PPIB,
TTC4, LRR1, GNPTG, ANP32CP, UPK1B, DAPK3, PTBP1, MMGT1, PRR15L, RASL11A, ITGB3BP, PIGP, TTC14, SNX10, COX19, UBA52, PRPF8, BCCIP, ACKR3, NIPAL3, LRP2, PFDN5, BRK1, IK, NBL1,
TDRKH, RNF128, KANSL1L, DGCR6, SEPHS1, JADE2, BLOC1S2, PRDM10, SORL1, NDC80, NOL7, TCF19, POMP, DDOST, TXNL4A, TBC1D31, MCTS2, GSTM1, SLC3A2, ESPL1, CDC37, LMNB1, CRCP, DEK, TMEM106B,
MYOF, MIS18BP1, RPS29, CHTOP, MIF, RPL37A, FCGRT, NCAPG2, PURA, TMCC1, SMAD6, RPS24, SLC9A1, PARP2, SPTSSA, TAF8, TXNL1, UHMK1, BNIP3L, OSGIN2, MAP2K5, PPAN-P2RY11, ABHD17B, NUPR1, PTGES3L-AARSD1,
DDTL, EIF4E2, SOCS4, ABCC4, BAG2, ETFB, IFFO2, SNRPB, ARHGDIB, PREP, LCORL, UXT, WDR83OS, PPAN, ABLIM1, CTNNA1, RPL30, TRNT1, UBE2M, RAD9A, NCOA6, POLK, CBX3, MPHOSPH6, PHTF2,
R3HCC1, EIF4EBP2, SUMO1, SNRNP35, ANP32A, ASAH1, UBE2E3, ARGLU1, SS18, FIS1, RPL31, GPBP1L1, TMED5, TBCEL, PSKH1, CHID1, ANK2, SKA3, AFF1, GLIPR1, FLNB, DTX4, DNAJC7, TMX3, TSLIG1,
DNM2, RRP1, ZC3H13, TRAF7, PPP1CA, DEF8, NKIRAS1, NANS, BAIAP2, CHD4, SPEF1, FAM174A, BTF3, KRT8, COX4I1, EBNA1BP2, GAA, TSPAN8, NFKB1, MED21, RPL36, NAGK, AP2M1, PABPC4, NOP10,
DNM1, PDE12, VMA21, DCTD, TSN, ALDH3A1, MOB1B, TRAPPC6A, RPS7, TMEM243, RPS28, RPS4X, RPS10, ARID1A, BOLA2, EXOSC7, INO80B, ACADS, HSF1, NDUFAF4, NDUFA12, NFATC2IP, ESCO1, TRRAP, COX5A,
MSL1, NUTF2, RRP7A, CMTM7, GSTM5, CHIC2, AMZ2, POMT2, CHPT1, CNOT6, IPO13, RMND5A, ID3, ENAH, DDX23, RPA2, RBM5, NPM1, RNF11, PDK2, ARL6IP5, GTF2F1, WWC2, BIRC8, MED24,
TMEM41B, TM9SF4, PSMA2, GNG13, BUB1, PKM, LSM8, IFT70B, ERGIC3, EPC2, EIF1, RPL37, MAP4K2, HSPA8, RMI1, RAD23B, CALM3, EIF5B, TMSB4X, ALG1L2, USP10, RPS8, DAZAP2, RNF126, CAPN12,
YIPF4, DENND5A, PHLDA1, BRIP1, HAUS6, RPS19, USP38, ACSS2, DYNC1H1, RANBP1, GTPBP4, IRF1, NT5C3B, ZMYM2, FAR2, LRP1, PRICKLE3, CD47, RASGEF1A, TCF25, FAR1, SNX22, HSP90AB3P, SSR1, DIMT1,
POLR2F, ILK, RPL13A, TNRC6A, MRPL42, ZCRB1, CDKN2AIP, DDIT3, HAUS3, PLP2
